gastric tubular adenocarcinoma
Mus musculus, Alliance of Genome Resources disease annotations

Identifier: DOID:6595
Synonyms: tubular adenocarcinoma of stomach
Parent terms: is a gastric adenocarcinoma; is a tubular adenocarcinoma
Evidence codes: IEA electronic annotation

Associated genes (2):
- Gli1 (GLI-Kruppel family member GLI1): marker via orthology, IEA based on GLI1 (Hsa)
- Smo (smoothened, frizzled class receptor): marker via orthology, IEA based on SMO (Hsa)
